Immune Cell Lacrimal Gland Mouse
Mus musculus, Enrichr library CellMarker 2024

Set type: marker genes of a cell type
Resource: http://bio-bigdata.hrbmu.edu.cn/CellMarker/

Genes (14):
C1qc C1qa Fcer1g Fcgr4 Cd68 Cd52 Hdc Ctss Selenop Cxcl2 Pf4 Slc40a1 Coro1a Cfp
